cytoplasmic side of late endosome membrane
Homo sapiens, Gene Ontology annotations

The leaflet of the late endosome membrane that faces the cytoplasm, including any protein embedded in, attached to, or peripherally associated with it.

Identifier: GO:0098560
Synonyms: external leaflet of late endosome membrane; external side of late endosome membrane
Parent terms: is a cytoplasmic side of endosome membrane; part of late endosome membrane
Aspect: cellular component
Evidence codes: IBA biological aspect of ancestor; IDA direct assay

Genes annotated directly (4):
- LITAF (lipopolysaccharide induced TNF factor): is active in, IBA | located in, IDA PMID:27582497
- LITAFD (LITAF domain containing): is active in, IBA
- CDIP1 (cell death inducing p53 target 1): is active in, IBA | located in, IDA PMID:27582497
- STARD3 (StAR related lipid transfer domain containing 3): is active in, IDA PMID:24105263
